Organism: Mus musculus
Source: miEAA, miRWalk Pathways mature

microRNAs (2):
mmu-miR-362-5p, mmu-miR-181a-5p

microRNA set: P00023 General transcription regulation
